Organism: Homo sapiens
Source: Enrichr library DSigDB
Set type: genes related to a drug: targets, kinase assay hits, perturbation signatures and literature links
Resource: http://tanlab.ucdenver.edu/DSigDB/DSigDBv1.0/

Genes (16):
- ABCB11 (ATP binding cassette subfamily B member 11)
- AKT1 (AKT serine/threonine kinase 1)
- BIRC5 (baculoviral IAP repeat containing 5)
- CCND1 (cyclin D1)
- CCNE1 (cyclin E1)
- CDK2 (cyclin dependent kinase 2)
- CDKN1B (cyclin dependent kinase inhibitor 1B)
- EGFR (epidermal growth factor receptor)
- ERBB2 (erb-b2 receptor tyrosine kinase 2)
- ERBB3 (erb-b2 receptor tyrosine kinase 3)
- ESR1 (estrogen receptor 1)
- HSPB1 (heat shock protein family B (small) member 1)
- MAPK1 (mitogen-activated protein kinase 1)
- MAPK3 (mitogen-activated protein kinase 3)
- NFE2L2 (NFE2 like bZIP transcription factor 2)
- YES1 (YES proto-oncogene 1, Src family tyrosine kinase)

Set: Lapatinib CTD 00004348
